# WP_INTERFERON_MEDIATED_SIGNALING

Organism: Homo sapiens
Source: MSigDB 2026.2.Hs, WikiPathways

Interferon mediated signaling

Members (37):
- IFNA16 (interferon alpha 16)
- IFNB1 (interferon beta 1)
- IL10RB (interleukin 10 receptor subunit beta)
- PIK3CA (phosphatidylinositol-4,5-bisphosphate 3-kinase catalytic subunit alpha)
- IFNA8 (interferon alpha 8)
- IFNA14 (interferon alpha 14)
- IFNA4 (interferon alpha 4)
- IFNL2 (interferon lambda 2)
- IFNA10 (interferon alpha 10)
- IFNAR2 (interferon alpha and beta receptor subunit 2)
- IFNK (interferon kappa)
- IFNGR2 (interferon gamma receptor 2)
- IFNL3 (interferon lambda 3)
- IFNLR1 (interferon lambda receptor 1)
- JAK2 (Janus kinase 2)
- IFNG (interferon gamma)
- PIK3R1 (phosphoinositide-3-kinase regulatory subunit 1)
- IFNL1 (interferon lambda 1)
- STAT1 (signal transducer and activator of transcription 1)
- IFNW1 (interferon omega 1)
- IFNAR1 (interferon alpha and beta receptor subunit 1)
- IFNL4 (interferon lambda 4 (gene/pseudogene))
- PRKCA (protein kinase C alpha)
- IFNA6 (interferon alpha 6)
- IFNE (interferon epsilon)
- IFNA21 (interferon alpha 21)
- IFNA7 (interferon alpha 7)
- IFNA17 (interferon alpha 17)
- IFNA13 (interferon alpha 13)
- IFNA5 (interferon alpha 5)
- IFNA1 (interferon alpha 1)
- IFNA2 (interferon alpha 2)
- JAK1 (Janus kinase 1)
- TYK2 (tyrosine kinase 2)
- STAT2 (signal transducer and activator of transcription 2)
- IFNGR1 (interferon gamma receptor 1)
- IRF9 (interferon regulatory factor 9)

Exact source: WP4558
